Organism: Mus musculus
Source: Enrichr library miRTarBase 2017
Set type: experimentally supported targets of a microRNA
Resource: http://mirtarbase.mbc.nctu.edu.tw/

Genes (25):
Atp10a, Zfhx4, Nppc, Peg3, Osbpl3, Rad51d, Bend4, ZNF43, Wdr43, Spsb4, Sv2a, Ankrd52, Dcun1d1, Zbtb35, Scg2, Shisa9, Slc24a2, Plau, Aak1, Six4, Efna5, Ing1, Caprin1, Pcsk5, Smarca4

Gene set: mmu-miR-543-3p
